Organism: Homo sapiens
Source: miEAA, miRTarBase mature

microRNAs (4):
hsa-miR-27a-3p hsa-miR-335-5p hsa-miR-485-3p hsa-miR-505-3p

microRNA set: PJA2
